# phospholipid catabolic process (GO:0009395)

Organism: Caenorhabditis elegans
Source: WormEnrichr library GO Biological Process AutoRIF Predicted zscore
Set type: genes predicted for the term from their co-expression with genes already linked to it

Genes (200):
gfrl-1, ckr-2, nhr-126, F32B5.7, F46G10.2, F32B5.6, rbf-1, unc-14, tps-1, nog-1, ubc-8, nca-2, akap-1, nhl-2, K02A6.3, F21D12.3, let-765, osm-1, nkb-1, rpm-1, rskn-2, aex-3, T12A7.2, eat-6, dip-2,
ilcr-1, plx-1, tpa-1, xbx-5, mpz-1, K09F6.10, nxf-1, bris-1, hecd-1, Y17G7B.21, fmil-1, pde-3, sma-9, mef-2, Y50D7A.8, ssl-1, C24A8.6, scrm-1, cyld-1, gpcp-1, zfh-2, pitp-1, C44H9.5, tom-1, mgl-2,
unc-13, mlk-1, hpo-11, nhx-4, mnk-1, toe-4, lfi-1, unc-26, acy-4, pde-2, dlk-1, frm-1, F59E12.16, T04C9.1, K05F1.6, lin-14, gcy-28, klf-1, lpr-2, mig-38, phka-1, fbxa-24, daf-5, vab-1, pifk-1A,
daf-2, Y70G10A.3, tub-2, M02E1.1, frl-1, unc-79, mtm-10, T28B11.1, abts-3, F28C1.3, C34F6.10, nte-1, K09F6.9, rrf-2, hgap-2, W09D10.4, unc-2, ace-2, qui-1, scpr-1, tbc-14, jac-1, hum-1, trk-1, gck-4,
dgk-5, unc-33, aakg-4, cest-26, daf-4, Y71G10AR.4, egl-8, vhp-1, pdfr-1, pde-6, zoo-1, rhgf-3, plc-1, fnip-2, fbxl-1, phkb-1, rpi-2, egl-4, pry-1, dnbp-1, dgk-4, spl-3, epg-5, Y43F8C.3, glt-4,
Y75B8A.13, zfp-1, ist-1, let-23, aat-5, rbc-1, unc-103, unk-1, tftc-1, aakg-1, npr-28, pde-4, pezo-1, ipla-2, kcc-2, Y54G2A.26, clp-4, wdfy-3, pad-1, R04E5.8, pitr-1, skn-1, rabx-5, T01E8.1, sma-10,
unc-73, gon-2, ztf-17, lrp-2, egl-10, cdh-1, daf-8, adm-2, pld-1, unc-16, pkc-1, unc-34, smg-1, lev-10, azin-1, par-1, unc-53, lst-6, nrx-1, hif-1, tax-6, klp-4, B0546.3, F59E12.6, unc-51,
crim-1, rbc-2, unc-11, vps-50, nhr-88, lin-59, K10C3.4, cebp-1, dyn-1, ptp-3, pod-2, olrn-1, nhr-5, dop-5, camt-1, tag-77, ncr-1, gem-1, nep-11, hda-4, hipr-1, dkf-2, Y57G11C.18, frm-7, mca-3
